# YPK1

Organism: Saccharomyces cerevisiae
Source: YeastEnrichr library PPI Hubs BioGRID 2018
Set type: interaction partners of the named gene

Genes (64):
- ACC1 (acetyl-CoA carboxylase ACC1)
- ASC1 (40S ribosomal protein RACK1 ASC1)
- ATG21 (Atg21p)
- AVO1 (Avo1p)
- BFR1 (Bfr1p)
- CCH1 (calcium channel protein CCH1)
- CDC1 (putative lipid phosphatase CDC1)
- CDH1 (Cdh1p)
- CMR1 (Cmr1p)
- CRM1 (exportin CRM1)
- CRN1 (coronin)
- DBF2 (serine/threonine-protein kinase DBF2)
- DBF20 (serine/threonine-protein kinase DBF20)
- DHH1 (DExD/H-box ATP-dependent RNA helicase DHH1)
- ESP1 (separase)
- FAS1 (tetrafunctional fatty acid synthase subunit FAS1)
- FPK1 (serine/threonine protein kinase FPK1)
- FPS1 (Fps1p)
- GIS4 (Gis4p)
- GPD1 (glycerol-3-phosphate dehydrogenase (NAD(+)) GPD1)
- GPT2 (bifunctional glycerol-3-phosphate/glycerone-phosphate O-acyltransferase GPT2)
- GRX1 (dithiol glutaredoxin GRX1)
- HER1 (Her1p)
- HHT1 (histone H3)
- HHT2 (histone H3)
- HSP104 (chaperone ATPase HSP104)
- INP52 (phosphatidylinositol-3-/phosphoinositide 5-phosphatase INP52)
- ISW1 (chromatin-remodeling ATPase ISW1)
- LAC1 (sphingosine N-acyltransferase LAC1)
- LAG1 (sphingosine N-acyltransferase LAG1)
- LCB3 (sphinganine kinase LCB3)
- LEU9 (2-isopropylmalate synthase LEU9)
- MOB1 (Mob1p)
- MUK1 (guanine nucleotide exchange factor MUK1)
- NFI1 (SUMO ligase NFI1)
- ORM1 (sphingolipid homeostasis protein ORM1)
- ORM2 (sphingolipid homeostasis protein ORM2)
- PAL2 (Pal2p)
- PEX31 (peroxisome biogenesis protein)
- PKH1 (serine/threonine protein kinase PKH1)
- PMP1 (proteolipid ATPase)
- RAD53 (serine/threonine/tyrosine protein kinase RAD53)
- ROD1 (Rod1p)
- RPN11 (proteasome regulatory particle lid subunit RPN11)
- RPN3 (proteasome regulatory particle lid subunit RPN3)
- RPS5 (40S ribosomal protein uS7 RPS5)
- SAC6 (fimbrin)
- SIZ1 (SUMO ligase SIZ1)
- SLM1 (phosphatidylinositol 4,5-bisphosphate-binding protein)
- SMP1 (Smp1p)
- SPS1 (putative serine/threonine protein kinase SPS1)
- SPT10 (Spt10p)
- SPT21 (Spt21p)
- SSB2 (Hsp70 family ATPase SSB2)
- SSC1 (Hsp70 family ATPase SSC1)
- TEC1 (Tec1p)
- TIF5 (translation initiation factor eIF5)
- TOR1 (phosphatidylinositol kinase-related protein kinase TOR1)
- TOR2 (phosphatidylinositol kinase-related protein kinase TOR2)
- TSC11 (TORC2 complex subunit TSC11)
- UBC9 (E2 SUMO-conjugating protein UBC9)
- YNR014W (uncharacterized protein)
- YPK2 (putative protein kinase YPK2)
- YSP2 (Ysp2p)
